Organism: Homo sapiens
Source: Human Reference Atlas ASCT+B tables
Organ: lymph node
References: Björkström, NK, Ljunggren HG, Michaëlsson, J. Emerging insights into natural killer cells in human peripheral tissues. Nat Rev Immunol. 2016 Apr 28;165:310-20. https://doi.org/10.1038/nri.2016.34. PMID: 27121652.; https://doi.org/10.1038/nri.2016.34

Gene markers (2):
ID2 KLRD1

Protein markers (11):
- CD117+
- CD127+
- CD16-
- CD3-
- CD3e+
- CD56+
- CD57-
- CD94+
- KIR-
- NKG2A+
- NKG2D+

Cell type: Natural Killer Cell, lymph node
Located in: Interfollicular Cortex; Paracortical Cord
